# RARG

Organism: Mus musculus
Source: Enrichr library JASPAR PWM Mouse 2025
Set type: genes with a predicted binding motif of a transcription factor near the promoter
Resource: https://jaspar.elixir.no/

Genes (2497):
Aadac Aadacl4 Aadat Aard Aars1 Aars2 Abcb11 Abcb1b Abcc1 Abcc12 Abcd1 Abcd2 Abhd10 Abhd14a Abhd18 Abhd3 Abhd8 Abi3 Abracl Acaa1a Acad10 Accsl Ache Ackr1 Acmsd
Acot1 Acot9 Acox1 Acoxl Acp4 Acr Acrv1 Acsm1 Actc1 Actl6a Actl9 Actmap Adam11 Adam18 Adam20 Adamts13 Adamts16 Adamts18 Adamts2 Adamts9 Adat3 Adck5 Adcy7 Adgrf3 Adgrg3
ADH6 Adh7 Adora2b Adpgk Adra1d Aen Afap1l1 Aff1 Afg1l Agbl5 Aggf1 Agmo Agpat5 Agtr2 Ahctf1 Ahdc1 Ahnak2 Aicda Aifm2 Aipl1 Ak1 Akap17a Akap3 Akap9 Akr1b10
Akt1s1 Aldh16a1 Aldh1a1 Aldh1l1 Aldh3b2 Alg12 Alkbh6 Alkbh7 ALPP Alx4 Alyref Ambp Ang Angel2 Ankrd13d Ankrd2 Ankrd37 Anks3 Ano1 Ano2 Ano3 Ano5 Ano8 Antxr2 Antxrl
Anxa3 Anxa5 Aoc1 Aoc3 Ap1g1 Ap2m1 Ap2s1 Ap5s1 Apex1 Aph1b Apmap Apoc3 Apol7a Aprt Aqp3 Aqp5 Aqp6 Aqp7 Aqp8 Areg Arg2 Arhgap19 Arhgap4 Arhgap44 Arhgap45
Arhgef10 Arhgef26 Arhgef6 Arhgef7 Arl13a Arl3 Arl6 Armc3 Armcx5 Arpc1b Arpc5l Art4 Artn Arx Asb14 Asb15 Asb9 Asgr1 Asic3 Asmt Aspa Aspdh Asphd2 Aspn Asz1
Atad3a Atat1 Atf6 Atg10 Atg101 Atg3 Atg4a Atl3 Atp13a3 Atp13a5 Atp1a2 Atp1a3 Atp1a4 Atp5f1a Atp5f1c Atp5f1e Atp5mc3 Atp6v0a1 Atp6v0b Atp6v0e Atp6v1a Atp7a Atp8a2 Rad54l Atxn2
Aurkaip1 Aurkc Avpr2 Awat1 B3glct B3gnt8 B3gnt9 B4galt2 Bag3 Baiap2l1 Banf2 Bard1 Bbs5 Bcan Bcap31 Bcl11b Bcl2a1a Bcl7a Bcr Bdkrb2 Bex4 Bglap Bltp3b Blvra Blvrb
Bmx Bok Bola1 Bpifa1 Brdt Bricd5 Brinp3 Btbd16 Btbd17 Btbd19 Btbd2 Btk Bud13 Bysl C1qtnf5 C1QTNF9B C1ra C1rl C1s1 C2cd4c C4a C5ar1 C5ar2 C8a Ca1
Ca4 Ca5a Ca8 Caap1 Cabp2 Cacna2d3 Cacna2d4 Calb1 Calcoco2 Camkk2 Capn13 Capn5 Caprin1 Capsl Capstert Card11 Card14 Carnmt1 Ca3 Casq1 Cav3 Cblif Cbr1 Cbx1 Cbx7
Cby2 Cc2d2b Ccdc117 Ccdc120 Ccdc136 Ccdc178 Ccdc190 Ccdc200 Ccdc28b Ccdc30 Ccdc32 Ccdc33 Ccdc42 Ccdc66 Ccdc68 Ccdc8 Ccdc91 Ccdc93 Ccdc9b Ccl17 CCL21 CCL23 Ccl27a Ccl28 Ccl3
Ccm2 Ccm2l Ccn2 Ccnb2 Ccndbp1 Ccni Ccno Ccnt1 Ccr1 Cd164 Cd177 Cd19 Cd200r1 Cd207 Cd209a Cd2ap Cd300c Cd300ld Cd300lf Cd300lg Cd59a Cd8a Cdc20b Cdc34 Cdc37
Cdc5l Cdc6 Cdca2 Cdca4 Cdh17 Cdh19 Cdh23 Cdh24 Cdh26 Cdhr4 Cdhr5 Cdip1 CDK11A Cdk19 Cdkl5 Cdo1 Cdpf1 Cdx1 CDY2A Ceacam18 CEACAM21 Cebpe Cela3a Cenpa Cenpp
Cep112 Cep120 Cep350 Cep41 Cers1 Cers4 Cers6 Cert1 Ces1g CES2 CES3 Cetn1 Cetn2 Cfap100 Cfap141 Cfap161 Cfap210 Cfap45 Cfap46 Cfap54 Cfap57 Cfap99 Cfb Cfi Cfp
Champ1 Chchd1 Chchd2 Chchd4 Chchd6 Chd1l CHD9NB Chga Chia1 Chmp2a Chordc1 Chrm4 Chrm5 Chrna2 Chst14 Chst2 Ciao2a Ciapin1 Cib1 Cib2 Cib4 Cilp Cimap1a Cimap1d Cimip2c
Cimip6 Cimip7 Cirbp Ciroz Cish Cited2 CLCA4 Clcn4 Clcnka Cldn1 Cldn14 Cldn17 Cldn25 CLDN34 Cldn4 Cldn7 Cldn9 Cldnd2 Clec10a Clec11a Clec16a Clec1b Clec2d CLEC4C Clec5a
Clptm1 Clspn Clstn1 Clta Cltrn CMTM2 Cnnm2 Cnot10 Cnot9 Cnpy4 Cntd1 Cntrob Coa3 Coa5 Coil Col15a1 Col2a1 Col4a6 Colq Comtd1 Cops2 Cops3 Coq10a Coq4 Coq8b
Coq9 Corin CORO7-PAM16 Cox10 Cox20 Cox5b Cox6a1 Cox6a2 Cox7a2 Cox7b2 Cpne1 Cpne2 Cpne9 Cpped1 Cpsf6 Cpt1a Cptp Cpxcr1 Cracd Cradd Crb2 Crb3 Creb1 Crip2 CRIPTO3
Crisp3 Crispld2 Crls1 Crocc2 Crot Crtam Cryba4 Cryzl1 Cs Csf2ra Csf2rb Csf3r Csn1s1 Cspg5 Cst3 Csta1 Cstb Cstpp1 CT45A10 CTAG1B Ctbp1 Ctdspl2 Ctla4 Ctsc Ctse
Ctsg Cttnbp2nl Cul2 Cul4b Cwc22 Cwc27 Cwf19l1 Cwf19l2 Cxcl16 Cxcl3 Cxcr2 Cxxc1 Cxxc5 Cyb5b Cyld Cyp17a1 Cyp19a1 Cyp1a2 CYP21A2 Cyp24a1 CYP2A7 CYP2F1 CYP2J2 Cyp39a1 CYP3A5
CYP4F12 Cyp4f18 CYP4F2 CYP4F8 Cyyr1 Dcaf11 Dcaf12l2 Dcaf17 Dclre1a Dcst1 Dcst2 Dct Dcun1d1 Ddah2 Ddi2 Ddo DDTL Ddx11 Ddx18 Ddx19a Ddx27 Ddx51 Ddx60 Decr1 Defa6
DEFB105B DEFB110 DEFB118 DEFB121 DEFB125 DEFB130B DEFB132 DEFB4B Degs2 Dennd3 Dgkb Dhcr24 Dhcr7 Dhrs13 Dhrs2 Dhrs7 Dhx40 Diaph1 Dipk1c Diras1 Disp1 Dkk1 Dkk4 Dmac1 Dmap1
Dmbt1 Dmpk Dmrtc2 Dmtf1 Dmwd Dnaaf6 Dnaaf8 Dnah6 DNAH7 Dnajc22 Dnajc5 Dnajc5b Dnajc8 Dnase2a Dnmt3b Dnpep Doc2a Dot1l Dpagt1 Dpep2 Dpep3 Dph1 Dph6 Dpp10 Dpp3
Dpyd Dqx1 Drc10 Drd3 Drd4 Dsc3 Dscam Dsel Dsg1a Dsg2 Dspp Dtnbp1 Dus1l Dusp19 Dusp21 Dusp28 Dut Dydc2 Dync1i2 Dync1li2 Dynlrb1 DYNLT1 DYNLT2 Dynlt4 Dytn
E2f2 E2f5 Ear3 Ebf4 Ebna1bp2 Ebpl Ecel1 Echdc1 Eci2 Ecrg4 Edaradd Eddm13 Edn2 Eef1a2 Efcab14 Efcab3 Efcab8 Efemp2 Egfr Ehbp1 Ehhadh Lbp Ehmt1 Ehmt2 Eif1 Eif1ax
Eif3f Eif4ebp1 Eif5a2 Elf4 Elof1 Elovl3 Emc10 Emx1 Endog Eno1 Enpp6 Enpp7 Enthd1 Entpd3 Entpd4 Entpd7 Epcam Epha1 Epha2 Ephx1 Ephx2 Epn1 Eppin Eps8l1 Eps8l3
Eras Erh Erich2 Erich6b Erlin2 Ermard Ern2 Errfi1 ERVFRD-1 Esyt1 Evc2 Evx1 Exoc3l2 Exoc6 Exosc7 Exph5 Ext2 Eya4 F12 F13b Trf Faap24 Fabp1 Fabp3 Fabp9
Fam110c Fam110d Fam124a Fam135a Fam151b Fam170b Fam177a Fam193b Fam221b Fam237b Fam246a FAM25G Fam3b Fam98a FAM9B Fan1 Fastkd1 Fbxl18 Fbxo25 Fbxo3 Fbxo39 Fbxo41 Fbxo9 Fbxw20 Fcamr
Fcna Fcrla Fdft1 Fdps Fdx1 Fer1l5 Ffar2 Ffar3 Ffar4 Fgf1 Fgf16 Fgf23 Fgf4 Fgf6 Fgl2 Fhl5 Fibcd1 Ficd Fign Fkbp11 Fkbp6 Fkbpl Flii Flywch2 Fmnl3
Fmo4 Fmr1nb Fndc5 Fndc7 Foxc1 Foxg1 Foxi2 Foxj1 Foxl3 Foxn4 Foxo4 Foxr1 Fpr2 Frrs1 Fsd1 Fsip1 FTL Fuca1 Fundc1 Fut7 Fxyd2 Fzr1 G6pc1 Gab3 Gadd45a
Gadd45gip1 Gal3st3 Galc Gale Galns Galnt12 Galnt2 Galnt5 Galp Garin4 Garin5a Gatb Gbp2 Gbp4 Gbp5 Gbp6 Gcgr Gcnt3 Gcsh Gde1 Gdf3 Gdnf Gdpgp1 Gfi1 Gfm1
Gfy Ggct Gimap6 Gipr Gja4 Gja5 Gjd4 Gk Glipr1l1 Glrx Gls2 Glt6d1 Glyat Cycs Gmfb Gml Gmppa Gmpr2 Gna12 Gng11 Gng13 Gng3 Gng5 Gng8 Gnpda1
Gnptg Gnrhr Got2 Gpat4 Gpatch2 Gpatch3 Gpatch4 Gpbp1l1 Gpc2 Gpha2 Gpnmb Gpr119 Gpr141 Gpr142 Gpr153 Gpr155 Gpr161 Gpr179 Gpr26 Gpr34 Gpr35 Gpr52 Gpr55 Gpr63 Gpr68
Gpr83 Gprasp1 Gprasp2 Gprc5c Gprc5d Gprc6a Gprin2 Gpsm2 Gpsm3 Gpx2 Gramd4 GRAPL Grem2 Grid2 Grik5 Grk1 Grk3 Gsdma Gsdmc Gstk1 Gstm1 Gstp1 Gtf3a Gtpbp6 Guca2b
Gucd1 Gusb Gzmb H1f3 H1f4 H1f5 H1f6 H1f8 H2ab2 H2ac4 H2al3 H2bc13 H4C15 Haao Hacd4 Hacl2 Hadh Hal Has2 Has3 Haus1 Haus2 Haus7 Havcr1 Hba-x
Hc Hcar1 Hcls1 Hcn1 Hdac8 Heatr3 Hectd2 Hectd4 Helz2 Hemk2 Hephl1 Hesx1 Hexim2 Heyl Hfe Hhatl Hic2 Higd1c Hilpda HLA-DRA Hmcn1 Hmg20b Hmgcr Hmgcs2 Hmmr
Hnf1a Hnmt Hnrnpc Hnrnpf Homez Hook3 Hormad1 Hoxa10 Hoxa7 Hoxb5 Hoxb8 Hoxd8 Hpd Hpx Hrc Hrnr Hs3st3a1 Hsd17b11 Hsd17b14 Hsd17b7 Hsd17b8 Hsd3b1 Hsp90aa1 Hsp90b1 Hspa12b
Hspa8 Hspb9 Hspe1 Htr1a Iars1 Ica1 Idh3g Idi2 Ier2 Ier3ip1 Ifi211 Ifit1bl2 Ifit2 Ifna7 Ifnk Ifnl2 Ift172 Ift20 Ift22 Ift70b Ift80 Igfbp2 Igsf11 Ikbip Ikbkb
Il10 Il11ra1 Il13 Il15ra Il16 Il18bp Il18rap Il1r2 Il21 Il22 Il23r Il24 Il2rg Il3 Il34 Il36b Il6ra Il6st Il9r Ilf3 Inca1 Inf2 Inha Inpp4a Inpp5d
Inpp5f Insrr Ints11 Ints14 Ipcef1 Ipo13 Iqsec2 Irak1bp1 Irgm1 Irs4 Irx4 ISOC2 Ist1 Itch Itfg1 Itga3 Itgal Itih1 Itih3 Itih5 Izumo1r Jagn1 Jak1 Jkamp Jmjd1c
Jph2 Jtb Kantr Kash5 Kbtbd12 Kbtbd4 Kcna4 Kcnd1 Kcne3 Kcnf1 Kcng2 Kcnh8 Kcnip4 Kcnj14 Kcnj16 Kcnj9 Kcnk15 Kcnk9 Kcnmb3 Kctd11 Kctd21 Kdelr2 Kdm1b Kera KHDC1L
KIAA0040 KIAA0586 KIAA1958 Kics2 Kif18a Kif2b Kin KIR2DL4 Klf4 Klf8 Klhdc9 Klhl15 Klhl26 Klhl28 Klhl32 Klhl42 Klhl6 Klk1 Klk12 Klk15 Klk4 Klk6 Klrb1 Klrc1 Kmt5a
Kmt5b Kncn Krt14 Krt16 Krt25 Krt27 Krt33a Krt35 Krt5 KRT6C Krt71 KRTAP10-11 KRTAP13-3 Krtap16-1 Krtap26-1 Krtap3-3 Krtap4-1 KRTAP4-12 KRTAP4-3 KRTAP4-5 KRTAP5-11 Krtap5-2 Ky Kynu L1td1
Lalba Lama1 Lamc3 Lamp1 Lamp2 Lamtor5 Lasp1 Lats2 Lce1m Lcn12 Lcn2 Lcn6 Lct Ldb2 Ldhc Ldhd Ldlr Lefty1 Leng9 Letm1 Lgals3 Lgals8 Lgalsl Lhcgr Lhfpl3
Lhfpl5 Lhfpl6 LILRB5 Lime1 Limk1 Lin37 Lipf Lix1 Llgl1 Lmbr1 Lmnb1 Lmnb2 Lmo3 Lnx1 LOC107987479 LOC112694756 Lpar2 Lpin2 Lrfn3 Lrfn4 Lrguk Lrig3 Lrit3 Lrp12 Lrp5
Lrp6 Lrrc32 Lrrc38 Lrrc3c Lrrc4 Lrrc52 Lrrc55 Lrrc61 Lrrc63 Lrrc66 Lrrc69 Lrrc74b Lrrtm1 Lrtm1 Lrtm3 Lsm3 Ltf Ly6g6f Ly6l LY6S Ly86 Lyn Lynx1 Lypd4 Lypla1
Lyplal1 Lzic M1ap Mab21l4 Mad2l1bp Madcam1 Mafk Magea10 Mageb5 Mageb6-ps MAGEC3 Magohb Maip1 Mall Malrd1 Map10 Map2k5 Map3k21 Map3k8 Mapk1ip1l Mapk8 Mapk8ip1 Mapkbp1 Mapre2 Mapre3
Marcol Mark4 Matn4 Mbd6 Mboat7 Mbtps1 Mcf2l Mcfd2 Mcm5 Mcm6 Mcoln3 Mcrip2 Mctp1 Mcts1 Mdfic Mdm4 Mdn1 Med10 Med12 Med15 Med20 Med22 Med25 Medag Mef2b
Megf11 Meikin Meis3 Metap1 Mettl15 Mettl6 Mettl8 Mex3d Mfap4 Mfge8 Mfsd8 Mgat4d Mia3 Micall1 Midn Mief2 Mier2 Mier3 Mink1 Minpp1 Mipep MIURF Mlc1 Mlkl Mlst8
Mmachc Mmel1 Mmgt1 Mmp12 Mmp13 Mmp28 Mob1a Mogat2 Moxd1 Mpl Mpp3 Mpz Mrgprx1 Mro Mroh2a Mrpl11 Mrpl13 Mrpl30 Mrpl34 Mrpl38 Mrpl4 Mrpl42 Mrpl46 Mrpl58 Mrps11
Mrps15 Mrps17 Mrps18b Mrps25 Mrps26 Mrps35 Ms4a10 Ms4a13 MS4A6A Msantd1 Msantd4 Msantd5 Msgn1 Msh4 Mss51 Mta1 Mta3 Mtarc2 Mterf1a Mterf3 Mtfr1 Mtg1 Mthfd2 Mtln Mtmr3
Mtnap1 Mtrr Mtx1 Muc17 Muc20 MUC3B Mus81 Mutyh Mvp Mx1 Myadml2 Mybphl Mycbp Mycn Mydgf Myh6 Myl3 Myo10 Myo15b Myo1g Myo7a Myo7b Myocd Myog Myoz3
Myzap Mzb1 Naa10 Naa50 Naalad2 Naaladl1 Nabp1 Nagk Nagpa Nanos1 Nanos2 Nanos3 Naprt Napsa Nat8 Naxe Nckap1l Ncoa4 Ndrg3 Ndst3 Ndufa5 Ndufa9 Ndufab1 Ndufaf1 Ndufaf8
Ndufb10 Ndufb11 Ndufb2 Ndufs3 Necab3 Nectin1 Negr1 Nek2 Nelfe Neurog1 Nfatc3 Nfe2l1 Nfkbil1 Nfu1 Nhej1 Nhlrc1 Nhlrc2 Nhlrc4 Nicol1 Ninj1 Ninj2 Nipal4 Nipsnap3a Nkain4 Nkpd1
Nlgn1 NLGN4Y Nlrc4 Nlrp14 Nlrp1a Nlrp4e Nlrp6 Nlrp9b Nme5 Nme6 Nmnat1 Nmral1 Nmrk2 Noc3l Noc4l Nodal Nol6 Nom1 Nostrin Noxred1 Npas2 Npdc1 Nphs2 Nppc Npy1r
Nqo1 Nr1d2 Nr1i3 Nsd1 Nsg1 Nudcd2 Nudt16 Nudt17 Nudt18 Nudt19 Nudt4 Nup160 Nup35 Nusap1 Nxf2 Nxf3 Nyx Oas1b Oasl2 Obp2b Obscn Ocel1 Ociad1 Ocm Odf1
Ogdhl Oip5 Olfml2b OPN1MW3 Or10a2 Or10a3 Or10ad1 OR10AG1 Or10g9 OR10H2 OR10H3 OR10K1 Or10q1 Or10x1 Or10z1 OR11A1 Or11h7 OR14A2 OR14C36 Or14j1 OR1A2 OR1I1 Or1j4 Or1n1 Or1n2
OR2A1 Or2a14 Or2ag2 OR2AJ1 OR2AK2 OR2AP1 Or2c1 Or2d2 Or2f2 Or2h1 Or2l13 OR2T5 OR2T7 Or2w3 Or2y1 Or3a1 OR4A16 Or4b1 Or4c15 Or4c3 OR4C45 OR4C46 OR4C6 Or4d10 Or4d2
Or4e2 Or4f15 Or4f17 Or4k15 Or4s2 OR4X1 OR4X2 OR51C1 Or51d1 Or51e2 Or51f1 Or51q1 OR51T1 Or52a5 Or52b2 Or52n2 Or52r1 Or56a3 Or56a4 Or56b2 OR56B4 Or5a1 OR5AC2 Or5al1 Or5an1
Or5b3 OR5BS1 Or5d14 Or5d18 Or5d3 OR5F1 OR5H15 OR5K2 Or5k3 OR5K4 OR5L1 Or5m3 Or5m9 OR5P2 OR5P3 OR5T2 OR5T3 Or5v1 Or6b3 Or6f1 Or6y1 OR7A17 OR7C2 OR7D4 OR7E24
OR7G1 OR7G2 OR7G3 Or8b12 Or8d1 Or8d2 OR8G5 OR8H3 Or8k3 OR8K5 OR9G9 Or9i1 Or9k2 Or9q1 Orm2 Osbpl8 Oscp1 Osgep Osgin2 Ostc Otof Otogl Otud7a Otulin Oxct1
Oxct2a Oxnad1 P2ry2 Pabpc1l Pabpn1l Padi1 Pak1ip1 Palmd Pam16 Pank1 Paqr5 Paqr7 Paqr8 Pard3 Park7 Parn Parp10 Parva Pax4 Pcbd1 Pcdh10 Pcdha2 Pcdha3 Pcdha4 Pcdha5
Pcdha9 Pcdhb16 Pcdhb3 Pcdhb4 Pcdhb5 Pcdhga10 Pcdhga5 Pck1 Pck2 Pcsk1 Pcsk4 Pcyt1a Pcyt2 Pdcd1 Pdcl2 Pde4a Pde4c Pde6c Pde6g Pde9a Pdilt Pdp2 Pdpk1 Pdss1 Pdxk
Pdzd9 Pdzk1ip1 Pebp1 Pes1 Pex11g Pex2 Pex39 Pfdn4 Pfkfb1 Pgap1 Pgghg Pgm2l1 Phactr1 Phf11 Phf19 Phgdh Phldb2 Phospho2 Pias2 Pick1 Pif1 Pigq Pigr Pih1d1 Pik3r6
Pikfyve Pin4 Pip4k2c Pip5kl1 Pir Pklr Pkm Pkn1 Pla2g2a Pla2g4d Pla2g4e Pla2g4f Plaa Plat Plcb2 Plch1 Plcxd3 Pld3 Plekhb2 Plekhh2 Plekhm1 Plekhs1 Plet1 Plg Plin4
Plpp1 Plppr2 Plppr3 Plppr4 Plscr1 Plscr3 Plxna2 Pm20d1 Pmpcb Pnkd Pnliprp2 Pnma8c Pnpla6 Poc1a Podnl1 Pole2 Polr1a Polr2l Polrmt Pomc Pomgnt1 Potefam1 Pou5f2 Ppa1 Ppih
Ppil6 Ppm1h Ppm1m Ppp1r14d Ppp1r1c Ppp1r21 Ppp1r27 PPP1R2B PPP1R2C Ppp1r3g Ppp1r42 Ppp2ca Ppp2r2d Ppp2r3c Ppp2r5b Ppp4r1 Ppp6r3 Ppy PRAMEF7 Prdm11 Prdx5 Preb Prelid2 Prkcq Prkcsh
Prkd2 Prkd3 Prl Prnp Proc Prop1 Prph2 Prr15l Prr19 PRR23B Prr27 Prr30 Prr32 Prr33 Prr5 Prrc1 Prrc2a Prrx1 Prss2 Prss37 Prss41 Prss55 Prune2 Prx Psmb10
Psmb11 Psmd6 Psmf1 Pspn Pstpip1 Ptar1 Ptdss1 Ptdss2 Ptf1a Pgf Ptgir Ptgr2 Pth1r Ptpmt1 Ptpn13 Ptpn20 Ptpn22 Ptpn7 Ptpra Ptprc Pum2 Pus3 Pwp1 PWWP4 Pxdn
Pmp22 Pxmp4 Pycr2 Pyroxd1 Qrfp Qrfpr Qsox2 Rab11fip1 Rab1b Rab22a Rab25 Rab33b Rab6b Rab7 Rabgef1 Rabl6 Rac2 Rad18 Rad21 Rad23a Rad50 Rag2 Raly Ramac Ranbp1
Rapgef2 Rasgrp1 Rasgrp3 Rassf3 Rbbp7 Rbbp8 Rbm22 Rbmxl1 RBMY1D Rcan1 Rdh16 Reck Recql5 REG1A REG1B Reg4 Rep15 Reps1 Retn Retnlb Retreg3 Rfc2 Rfc5 Rfx3 Rgs18
Rgs22 Rhoc Rhod Rhof Rhoj Rhou Ribc1 Ribc2 Riiad1 Rilpl2 RIMBP3C Rims4 Ripor1 Ripor2 Ripply2 Rmc1 Rmdn2 Rnase12 Rnase9 RNASET2 RNF103-CHMP3 Rnf112 Rnf148 Rnf212 Rnf224
Rnf25 Rnf26 Rnf32 Rnf7 Rnft1 Robo2 Romo1 Rpl15 Rpl35 Rpl36 Rpl4 Rpl5 Rplp2 Rpn1 Rps14 Rps6ka3 Rps6ka5 Rps6kl1 Rpusd4 Rrp9 Rsl1d1 Rsl24d1 Rsph1 Rsu1 Rtl8c
Rtp3 Rtp4 Rusf1 Rwdd3 Rxfp4 Ryr1 S100a8 S100a9 S100b S1pr3 S1pr4 Saa4 Sack1e Samsn1 Sap30bp Saraf Sarm1 Saxo1 Saxo5 Sbds Sbsn Scaf1 Scamp5 Scarb1 Scd1
Scg2 SCGB1C2 Scgb3a2 Sco2 Scube2 Scyl3 Sdc1 Sdf2 Sdhaf1 Sdhb Sdr39u1 Sdsl Sec11c Sec14l2 Sec14l3 Sec14l4 Sec24c Sec31b Sema6d Senp2 Sepsecs Septin3 SERPINA1 Serpina12 SERPINA3
SERPINB1 SERPINB3 Serpinb6a Serpinb9 Sez6 Aig1 Sfrp2 Sft2d1 Sftpd Sgip1 Sgk3 SGO2 Sgpp2 Sgta Sh2d3c Sh3d19 Shbg Shd Shf Shfl Shq1 Shroom1 SIAH1 Siglec1 SIGLEC16
Sike1 Sil1 Sipa1 Sir2l1 Sirpb1a Sirt2 Skic2 Slamf8 Slc11a1 Slc12a1 Slc12a6 Slc15a1 Slc15a2 Slc16a13 Slc16a4 Slc17a2 Slc17a7 Slc17a8 Slc1a7 Slc20a2 Slc22a13 Slc22a2 Slc22a3 Slc22a8 SLC22A9
Slc23a1 Slc24a4 Slc25a13 Slc25a2 Slc25a21 Slc25a23 Slc25a27 Slc25a3 Slc25a39 Slc25a41 Slc25a45 Slc25a47 Slc26a5 Slc27a1 Slc2a2 Slc2a7 Slc30a3 Slc30a5 Slc34a1 Slc35a5 Slc35b2 Slc35b3 Slc35d2 Slc35f2 Slc38a1
Slc38a12 Slc38a5 Slc38a6 Slc38a8 Slc39a13 Slc45a3 Slc48a1 Slc4a4 Slc50a1 Slc51a Slc5a10 Slc5a11 Slc5a12 SLC60A2 Slc61a1 Slc67a2 Slc6a1 Slc6a11 Slc6a12 Slc6a18 Slc6a20b Slc6a8 Slc7a6 Slc7a8 SLCO1A2
SLCO1B1 SLFN11 SLFN12L Slfn5 Slitrk2 Slpi Slu7 Smad5 Smarcad1 Smc1a Smc1b Smc4 Smco2 Smim19 Smim20 Smim35 SMIM47 Smox Smpd2 Smpdl3a Smug1 Smyd5 Snd1 Sned1 Snrpa
Snrpa1 Snrpn Sntn Snw1 Snx1 Snx27 Snx30 Soat1 Soat2 Sohlh1 Sos1 Sox30 Sox6 Sp7 Sp8 Spag4 Spag5 Spam1 Spart Spata1 Spata17 Spata22 SPATA31D4 SPATA31F1 Spata31h1
Spata45 Spata6l Spata9 Spatc1l Spats2l SPDYE21 Spem2 Spem3 Spg21 Spice1 Spidr SPIN2B Spink1 Spink7 SPINK9 Spint1 Spint4 Spmip1 Spmip11 Spmip2 Spmip6 Spmip8 Spns1 Spon2 Spop
Sppl2a Spred2 Sprn Sprr4 Spry4 Spsb2 Sptbn4 Sptlc3 Srgn Srp14 Srp54a Srpk2 Srpx2 Srrm2 Srrm3 Srrt Ssc4d Ssh1 Ssr4 Sstr4 Sstr5 SSX4B ST20-MTHFS St8sia3 Stag3
Stard4 Stard6 Stc1 Stimate Sting1 Stk24 Stk4 Stmn2 Stmnd1 Stoml3 Stra6 Stra8 Stum Stx16 Stx17 Stx18 Stxbp1 Styx Sult1b1 Sult1e1 Sult2a1 Sumf2 Sun1 Supt16 SUPT20HL2
Supt6 Susd1 Susd6 Svs3a Syce2 Syce3 Sycp2l Sycp3 Synj1 Sypl1 Sys1 Syt12 Sytl4 Taar2 Taf6 Taf7l Tafa1 Tagap Tank Taok3 Tapbp TAS2R10 TAS2R13 TAS2R14 Tas2r146-ps1
Tbc1d17 Tbc1d21 Tbc1d25 Tbc1d2b Tbc1d9b Tbl2 Tbx22 Tbxa2r Tcaim Tceal6 Tceal8 Tcf7l2 TCL1B Tdo2 Tdrd12 Tdrd9 Tecpr1 Tecr Teddm1a Telo2 Ten1 Polk Tepsin Tet3 Tex13b
Tex15 Tex35 Tex47 Tex9 Tfcp2l1 Tfdp2 Tff1 Tff2 Tff3 Tfpi2 Tgfbr1 TGIF2LY Tgm2 Th Thap1 Thoc2 Thsd7a Thtpa Tiam1 Tiam2 Tigar Tigit Timm17a Timm9 Timp3
Timp4 Tinag Tinagl1 Tiprl Tirap Tkfc Tktl1 Tlcd4 Tle2 Tlr5 Tm2d3 Tm6sf2 Tm7sf2 Tmbim1 Tmbim6 Tmco2 Tmed7 Tmem120b Tmem147 Tmem160 Tmem161a Tmem167 Tmem171 Tmem178 Tmem179b
Tmem183a Tmem19 Tmem190 Tmem207 Tmem208 Tmem217 Tmem229b Tmem237 Tmem259 Tmem270 Tmem278 Tmem39a Tmem45a Tmem64 Tmem72 Tmem74b Tmem81 Tmem82 Tmem8b Tmem92 Tmprss9 Tmt1a Tnfaip1 TNFRSF10D Tnfrsf14
Tnfrsf1a Tnfrsf21 Tnfrsf4 Tnfrsf9 Tnfsf10 Tnfsf18 Tnip1 Tnni1 Tnni3 Toe1 Togaram1 Togaram2 Tollip Tom1 Top1mt Topaz1 Tox4 TP53TG5 Tpcn2 Tpgs1 Tpi1 Tpk1 Tpm2 Tpm3 Tpra1
Tpsb2 Tpst1 Tpx2 Trak2 Trappc12 Trappc5 Trappc6a Trappc6b Trappc8 Trdmt1 Treml1 Trim16 Trim23 Trim25 Trim27 Trim28 Trim31 Trim47 Trim5 Trim56 TRIM6-TRIM34 Trim66 Trim68 Trip6 Trmt10a
Trmt112 Trmt2a Trmt44 Trmt5 Trmt61a Trmt9b Trmu Troap Trp53inp1 Trp53rkb Trpc5os Trpm4 Trpm5 Tsbp1 Tshz2 Tsks Tsnax Tspan32 Tspan4 Tspan8 Tspan9 Tsr1 Tsr3 Tssc4 TSSK1B
Ttbk1 Ttc23 Ttc36 Ttc39a Ttc39b Ttf2 Ttll4 Ttll7 Ttll8 Ttpal Tuba1c TUBA3C Tuba8 Tubb4a Tubb4b Tubb6 Tubgcp6 Tufm Tunar Tut1 Txlnb Txn2 Tyr Tyrp1 Tyw3
Tyw5 Ubap2 Ubash3a Ube2z Ubl5 Ubqln3 Uchl3 Ucp3 Ufm1 UGT1A3 Ugt1a6a Ugt1a7c Ugt2a1 Ugt2a2 Ugt2a3 Ugt3a2 Umod Unc119 Unc13d Unc50 Unc93a Ung Upk3b Uqcc6 Uqcr10
Uqcrfs1 Urod Ush1g Usp11 Usp21 Usp25 Usp28 Usp32 Usp35 Usp44 Usp47 Usp49 Usp53 Usp7 Utp25 Uts2 Uxt Vash1 Vav1 Vgll1 Vil1 Vipas39 Vmac VN1R4 VN1R5
Vpreb1a Vps35l Vps72 Vrk1 Vsir Vta1 Vwa3a Vwa3b Vwa5a Vwc2 Vwf Wars2 Was Wbp1 Wdfy4 Wdr17 Wdr24 Wdr54 Wdr5b Wdr64 Wdr83os Wfdc1 WFDC10A Wfdc11 Wfdc8
Wfdc9 Wfikkn1 Wif1 Wls Wnt10a Wnt16 Wnt8a Wrn Wt1 Wwp1 Wwp2 Xaf1 Xbp1 Xcr1 Xiap Xkr6 Xkr7 Xpc Xpnpep1 Xrcc4 Xrcc5 Yes1 Yju2 Ywhab Zar1l
Zbtb22 Zbtb42 Zbtb43 Zc2hc1b Zc3h10 Zc3h12a Zc3h12b Zc3h14 Zcchc12 Zcchc2 Zdhhc18 Zdhhc19 Zdhhc21 Zdhhc3 Zdhhc9 Zfat Zfp143 Zfp148 Zfp2 Zfp260 Zfp263 Zfp354c Zfp37 Zfp385c Zfp41
Zfp426 Zfp462 Zfp503 Zfp507 Zfp511 Zfp512 Zfp512b Zfp579 Zfp629 Zfp652 Zfp697 Zfp775 Zfp92 Zfpm1 Zfr2 Zfyve1 ZG16B Zic3 Zmat5 Zmpste24 Zmym4 Zmynd15 Zmynd8 ZNF169 ZNF233
ZNF274 ZNF34 ZNF358 ZNF429 ZNF561 ZNF566 ZNF713 ZNF724 ZNF747 ZNF780A ZNF791 ZNF845 ZNF853 ZNF892 Znhit1 Zpld1 Zpr1 Zscan20 Zswim4 Zup1 Zyg11b
